Organism: Homo sapiens
Source: Probes & Drugs

Targets (12):
- MAPT (microtubule associated protein tau): biochemical pActivity 5.4
- KMT2A (lysine methyltransferase 2A): biochemical pActivity 4.75
- ALDH1A1 (aldehyde dehydrogenase 1 family member A1): biochemical pActivity 5.1
- PDLIM7 (PDZ and LIM domain 7): cellular pActivity 4.03
- HPGD (15-hydroxyprostaglandin dehydrogenase): biochemical pActivity 4.45
- NCOA3 (nuclear receptor coactivator 3): cellular pActivity 5.06
- MEN1 (menin 1): biochemical pActivity 4.75
- FBXO3 (F-box protein 3): biochemical pActivity 4.7
- HTT (huntingtin): biochemical pActivity 5.1
- RORC (RAR related orphan receptor C): biochemical pActivity 4.45
- KDM4E (lysine demethylase 4E): biochemical pActivity 4.55
- SMN1 (survival of motor neuron 1, telomeric): biochemical pActivity 5.35

Compound: PD226503
